# cell adhesion mediated by integrin

Organism: Bos taurus
Source: Gene Ontology annotations
Aspect: biological process
Evidence codes: IBA biological aspect of ancestor; IEA electronic annotation; ISS sequence or structural similarity

The attachment of a cell, either to another cell or to an underlying substrate such as the extracellular matrix, via an integrin, a heterodimeric adhesion receptor formed by the non-covalent association of particular alpha and beta subunits.

Genes annotated directly (6):
- ITGAV (integrin subunit alpha V): involved in, IEA; ISS
- ITGB6 (integrin subunit beta 6): involved in, ISS; IBA; IEA
- EMILIN1 (elastin microfibril interfacer 1): involved in, IBA; IEA
- ITGB1 (integrin subunit beta 1): involved in, ISS; IBA
- ITGA5 (integrin subunit alpha 5): involved in, ISS; IEA
- MMRN1 (multimerin 1): involved in, IBA; IEA

Genes annotated directly: involved in, IBA (7):
- ITGB2 (integrin subunit beta 2)
- ITGB3 (integrin subunit beta 3)
- ITGB4 (integrin subunit beta 4)
- ITGB5 (integrin subunit beta 5)
- ITGB8 (integrin subunit beta 8)
- ITGBL1 (integrin subunit beta like 1)
- MMRN2 (multimerin 2)

Genes annotated directly: involved in, IEA (6):
SNED1, COL16A1, FYB2, ITGA11, ITGAL, ADAM17

Further genes annotated to more specific terms (9):
A0A3Q1MIH3, ICAM1, ICAM3, ICAM5, ITGA4, ITGAD, ITGAM, PLPP3, TCAM1

Identifier: GO:0033627
Synonyms: cell adhesion mediated by integrin complex
Parent terms: is a cell adhesion
Child terms with annotated genes: cell-cell adhesion mediated by integrin (10)
